TAO2
Homo sapiens, Harmonizome dataset Kinase Library Serine Threonine Kinome Atlas

TAO kinase 2. This gene encodes a serine/threonine protein kinase that is involved in many different processes, including, cell signaling, microtubule organization and stability, and apoptosis. Alternatively spliced transcript variants encoding different isoforms have been described for this gene. [provided by RefSeq, Oct 2011] (NCBI Entrez Gene Database, 9344)

Set type: kinase
Association: substrate-kinase associations from high-thorughput phosphoproteomics data
Measurement: protein phosphorylation by PSPA

Genes (100):
- STK38 (serine/threonine kinase 38)
- UTP15 (UTP15 small subunit processome component)
- MAP7D3 (MAP7 domain containing 3)
- PKP1 (plakophilin 1)
- ELMO2 (engulfment and cell motility 2)
- TNNI3 (troponin I3, cardiac type)
- AKAP12 (A-kinase anchoring protein 12)
- EGFR (epidermal growth factor receptor)
- SMN2 (survival of motor neuron 2, centromeric)
- KHDRBS1 (KH RNA binding domain containing, signal transduction associated 1)
- SRSF4 (serine and arginine rich splicing factor 4)
- NF2 (NF2, moesin-ezrin-radixin like (MERLIN) tumor suppressor)
- DAPP1 (dual adaptor of phosphotyrosine and 3-phosphoinositides 1)
- REPS1 (RALBP1 associated Eps domain containing 1)
- RAPH1 (Ras association (RalGDS/AF-6) and pleckstrin homology domains 1)
- PYM1 (PYM1 exon junction complex associated factor)
- STK4 (serine/threonine kinase 4)
- TRPV6 (transient receptor potential cation channel subfamily V member 6)
- VRK1 (VRK serine/threonine kinase 1)
- CCDC85C (coiled-coil domain containing 85C)
- CORO1A (coronin 1A)
- MSN (moesin)
- LRCH1 (leucine rich repeats and calponin homology domain containing 1)
- LRCH2 (leucine rich repeats and calponin homology domain containing 2)
- SRSF2 (serine and arginine rich splicing factor 2)
- ERBB2 (erb-b2 receptor tyrosine kinase 2)
- MSH6 (mutS homolog 6)
- ASIC2 (acid sensing ion channel subunit 2)
- KCNQ2 (potassium voltage-gated channel subfamily Q member 2)
- KCNQ3 (potassium voltage-gated channel subfamily Q member 3)
- MYH1 (myosin heavy chain 1)
- CAPN1 (calpain 1)
- PARVB (parvin beta)
- PARVA (parvin alpha)
- ARVCF (ARVCF delta catenin family member)
- PI4KA (phosphatidylinositol 4-kinase alpha)
- ARHGAP17 (Rho GTPase activating protein 17)
- CASKIN2 (CASK interacting protein 2)
- SOCS6 (suppressor of cytokine signaling 6)
- SHC1 (SHC adaptor protein 1)
- MICAL1 (microtubule associated monooxygenase, calponin and LIM domain containing 1)
- RDX (radixin)
- FCGR2A (Fc gamma receptor IIa)
- S1PR1 (sphingosine-1-phosphate receptor 1)
- PRKCD (protein kinase C delta)
- SYK (spleen associated tyrosine kinase)
- ILK (integrin linked kinase)
- MOB3A (MOB kinase activator 3A)
- STK26 (serine/threonine kinase 26)
- GIPC1 (GIPC PDZ domain containing family member 1)
- SYT6 (synaptotagmin 6)
- CBX3 (chromobox 3)
- AFAP1L1 (actin filament associated protein 1 like 1)
- BAIAP2L1 (BAR/IMD domain containing adaptor protein 2 like 1)
- HNRNPF (heterogeneous nuclear ribonucleoprotein F)
- RPL4 (ribosomal protein L4)
- MAP3K11 (mitogen-activated protein kinase kinase kinase 11)
- RAB40C (RAB40C, member RAS oncogene family)
- MYOD1 (myogenic differentiation 1)
- LMNA (lamin A/C)
- NUFIP2 (nuclear FMR1 interacting protein 2)
- AP2B1 (adaptor related protein complex 2 subunit beta 1)
- RICTOR (RPTOR independent companion of MTOR complex 2)
- SCN1A (sodium voltage-gated channel alpha subunit 1)
- GSDME (gasdermin E)
- ILF3 (interleukin enhancer binding factor 3)
- ADAM10 (ADAM metallopeptidase domain 10)
- DCAF1 (DDB1 and CUL4 associated factor 1)
- RASA1 (RAS p21 protein activator 1)
- EZR (ezrin)
- SLK (STE20 like kinase)
- NHSL3 (NHS like 3)
- CYTH2 (cytohesin 2)
- NLGN4X (neuroligin 4 X-linked)
- NHERF1 (NHERF family PDZ scaffold protein 1)
- MTCL2 (microtubule crosslinking factor 2)
- MMP14 (matrix metallopeptidase 14)
- FOXG1 (forkhead box G1)
- LPP (LIM domain containing preferred translocation partner in lipoma)
- MAP4K3 (mitogen-activated protein kinase kinase kinase kinase 3)
- MAP4K2 (mitogen-activated protein kinase kinase kinase kinase 2)
- NOLC1 (nucleolar and coiled-body phosphoprotein 1)
- CD36 (CD36 molecule (CD36 blood group))
- TP53 (tumor protein p53)
- DGKG (diacylglycerol kinase gamma)
- FTSJ1 (FtsJ RNA 2'-O-methyltransferase 1)
- BRAF (B-Raf proto-oncogene, serine/threonine kinase)
- TTF1 (transcription termination factor 1)
- RALA (RAS like proto-oncogene A)
- LIG3 (DNA ligase 3)
- CARD9 (caspase recruitment domain family member 9)
- PRR5L (proline rich 5 like)
- JUP (junction plakoglobin)
- KCNJ12 (potassium inwardly rectifying channel subfamily J member 12)
- PUM2 (pumilio RNA binding family member 2)
- LIMK2 (LIM domain kinase 2)
- CGN (cingulin)
- KCNH2 (potassium voltage-gated channel subfamily H member 2)
- PTPN6 (protein tyrosine phosphatase non-receptor type 6)
- MYL9 (myosin light chain 9)
